# acetaldehyde dehydrogenase (NAD+) activity

Organism: Gallus gallus
Source: Gene Ontology annotations
Aspect: molecular function
Evidence codes: IEA electronic annotation; ISS sequence or structural similarity

Catalysis of the reaction: acetaldehyde + NAD+ + H2O = acetate + NADH + 2 H+.

Genes annotated directly (2):
- ALDH1A1 (aldehyde dehydrogenase 1 family member A1): enables, ISS; IEA
- ALDH2 (aldehyde dehydrogenase 2 family member): enables, IEA

Identifier: GO:0140087
Parent terms: is a aldehyde dehydrogenase (NAD+) activity
